Organism: Danio rerio
Source: Alliance of Genome Resources curated wild-type expression
Aspect: zebrafish anatomy

Genes expressed here (11):
- sall1a (spalt-like transcription factor 1a): (Pharyngula:Prim-5, RNA in situ) PMID:12590351
- dlx5a (distal-less homeobox 5a): (Hatching:Long-pec, RNA in situ) PMID:32581684
- otpb (orthopedia homeobox b): (Pharyngula:Prim-15, RNA in situ) PMID:17180684
- pax2a (paired box 2a): (Pharyngula:Prim-5, RNA in situ) PMID:10207138
- otpa (orthopedia homeobox a): (Hatching:Long-pec, RNA in situ) PMID:32581684
- lhx6a (LIM homeobox 6a): (Hatching:Long-pec, RNA in situ) PMID:32581684
- fezf2 (FEZ family zinc finger 2): (Hatching:Long-pec, RNA in situ) PMID:32581684
- pax6a (paired box 6a): (Hatching:Long-pec, RNA in situ) PMID:32581684
- isl1a (ISL LIM homeobox 1a): (Hatching:Long-pec, RNA in situ) PMID:32581684
- nkx2-1 (NK2 homeobox 1): (Pharyngula:Prim-15, RNA in situ) PMID:16436624; (Hatching:Long-pec, RNA in situ) PMID:32581684; 1 more
- lhx5 (LIM homeobox 5): (Hatching:Long-pec, RNA in situ) PMID:32581684

Structure: optic recess
Lumen of optic stalk.
Identifier: ZFA:0000049
Synonyms: optic recesses
Parent terms: is a anatomical entity; is a anatomical space; part of telencephalon
